Organism: Saccharomyces cerevisiae S288C
Source: Gene Ontology annotations
Aspect: biological process
Evidence codes: IEA electronic annotation

Genes annotated directly (1):
- FLX1 (flavin adenine dinucleotide transporter FLX1): involved in, IEA

Further genes annotated to more specific terms (14):
AAC1, AAC3, FLC1, FLC2, FLC3, GGC1, MRX21, ODC1, ODC2, PET9, RIM2, YEA6, YIA6, YOR365C

GO term: nucleotide transmembrane transport
The directed movement of nucleotide across a membrane.
Identifier: GO:1901679
Synonyms: nucleotide membrane transport
Parent terms: is a nucleotide transport; is a transmembrane transport
Child terms with annotated genes: FAD transmembrane transport (5); NAD transmembrane transport (2); mitochondrial ADP transmembrane transport (5); 5'-adenylyl sulfate transmembrane transport (1); 3'-phospho-5'-adenylyl sulfate transmembrane transport (1); guanine nucleotide transmembrane transport (1); pyrimidine nucleotide import into mitochondrion (1); mitochondrial ATP transmembrane transport (5)
